microRNA set: OSBPL5
Species: Homo sapiens
Database: miEAA, miRTarBase mature

microRNAs (9):
- hsa-miR-1539
- hsa-miR-449b-3p
- hsa-miR-4640-5p
- hsa-miR-4726-5p
- hsa-miR-6762-5p
- hsa-miR-6801-3p
- hsa-miR-6810-3p
- hsa-miR-6845-5p
- hsa-miR-744-5p
